Organism: Sus scrofa
Source: Gene Ontology annotations
Aspect: molecular function
Evidence codes: IEA electronic annotation

Genes annotated directly (1):
- DHRS7B (dehydrogenase/reductase 7B): enables, IEA

GO term: acylglycerone-phosphate reductase (NADP+) activity
Catalysis of the reaction: 1-hexadecanoyl-sn-glycero-3-phosphate + NADP+ = 1-hexadecanoylglycerone 3-phosphate + H+ + NADPH.
Identifier: GO:0000140
Synonyms: 1-acyldihydroxyacetone-phosphate reductase activity
Parent terms: is a oxidoreductase activity, acting on the CH-OH group of donors, NAD or NADP as acceptor
